PIGV (Homo sapiens): relations recorded in MSigDB transcription factor motif sets

PIGV has its expression controlled by AR; CBFA2T2; CBFA2T3; CEBPA; GATA1; IRF1; IRF2; IRF8; LEF1; MAZ; NR3C1; NRF1; PAX4; PGR; RUNX1; RUNX2; SP1; STAT1; STAT2; TCF3; TFDP1; YY1.